spermatogenic failure 39
Mus musculus, Alliance of Genome Resources disease annotations

A spermatogenic failure characterized by multiple morphologic anomalies of the sperm flagellum, lack of the outer dynein arms in the flagella, and asthenozoospermia that has material basis in homozygous or compound heterozygous mutation in the DNAH17 gene on chromosome 17q25.3.

Identifier: DOID:0111926
Synonyms: DNAH17-RELATED CONDITION; SPGF39
Parent terms: is a autosomal recessive disease; is a spermatogenic failure
Evidence codes: IEA electronic annotation; TAS traceable author statement

Associated genes (1):
- Dnah17 (dynein, axonemal, heavy chain 17): implicated via orthology, IEA based on DNAH17 (Hsa) | implicated, TAS (Dnah17<em1Qsh>) PMID:31658987
